# (R)-BAY-e 9736

Organism: Homo sapiens
Source: Probes & Drugs

Targets (12):
- CHRM1 (cholinergic receptor muscarinic 1): biochemical pActivity 4.75
- CYP1A2 (cytochrome P450 family 1 subfamily A member 2): biochemical pActivity 4.9
- CYP2C19 (cytochrome P450 family 2 subfamily C member 19): biochemical pActivity 5.7
- CYP2C9 (cytochrome P450 family 2 subfamily C member 9): biochemical pActivity 6.1
- CYP2D6 (cytochrome P450 family 2 subfamily D member 6 (gene/pseudogene)): biochemical pActivity 4.5
- CYP3A4 (cytochrome P450 family 3 subfamily A member 4): biochemical pActivity 5.7
- KMT2A (lysine methyltransferase 2A): biochemical pActivity 4.4
- LEF: biochemical pActivity 4.9
- MEN1 (menin 1): biochemical pActivity 4.4
- NFKB1 (nuclear factor kappa B subunit 1): biochemical pActivity 5.15
- THPO (thrombopoietin): biochemical pActivity 6.0
- TSHR (thyroid stimulating hormone receptor): biochemical pActivity 7.4
